nematode phenotype
Caenorhabditis elegans, WormBase phenotype annotations

Animals exhibit variations compared to a given control.

Identifier: WBPhenotype:0000886
Synonyms: Abnormal; variant
Child terms with annotated genes: physiology phenotype (10278); anatomical phenotype (6982)
Further genes annotated only to more specific terms: 10484

Genes whose perturbation gives this phenotype (6):
- ensa-1 (mRNA stability protein): (allele) WBPaper00041115
- bar-1 (Beta-catenin/armadillo-related protein 1): (allele) WBPaper00024331
- eat-3 (Dynamin-like GTPase OPA1, mitochondrial): (allele) WB:WBVar00000005
- K07B1.7 (G-patch domain-containing protein): (RNAi) WBPaper00005599
- dcr-1 (Death-promoting deoxyribonuclease): (RNAi) WBPaper00005599
- R09F10.3 (Mediator of RNA polymerase II transcription subunit 27): (RNAi) WBPaper00005599
